Organism: Homo sapiens
Source: Harmonizome dataset CTD Gene-Disease Associations
Set type: disease
Association: gene-disease associations by manual literature curation
Measurement: association by literature curation

Genes (33):
- MYD88 (MYD88 innate immune signal transduction adaptor)
- WM2 (Macroglobulinemia, Waldenstrom, susceptibility to, 2)
- XIAP (X-linked inhibitor of apoptosis)
- TNFRSF10A (TNF receptor superfamily member 10a)
- DIABLO (diablo IAP-binding mitochondrial protein)
- CASP8 (caspase 8)
- BCL2 (BCL2 apoptosis regulator)
- RAD51 (RAD51 recombinase)
- BBC3 (BCL2 binding component 3)
- FAS (Fas cell surface death receptor)
- TNFRSF10B (TNF receptor superfamily member 10b)
- IL4 (interleukin 4)
- CASP3 (caspase 3)
- MCL1 (MCL1 apoptosis regulator, BCL2 family member)
- TNFSF10 (TNF superfamily member 10)
- CDK1 (cyclin dependent kinase 1)
- VEGFA (vascular endothelial growth factor A)
- JUN (Jun proto-oncogene, AP-1 transcription factor subunit)
- PARP1 (poly(ADP-ribose) polymerase 1)
- CASP7 (caspase 7)
- CDKN1B (cyclin dependent kinase inhibitor 1B)
- CASP9 (caspase 9)
- PPARD (peroxisome proliferator activated receptor delta)
- CDKN1A (cyclin dependent kinase inhibitor 1A)
- CASP2 (caspase 2)
- CYCS (cytochrome c, somatic)
- CASP6 (caspase 6)
- SERPINE1 (serpin family E member 1)
- HIF1A (hypoxia inducible factor 1 subunit alpha)
- STAT3 (signal transducer and activator of transcription 3)
- CHUK (component of inhibitor of nuclear factor kappa B kinase complex)
- BIRC2 (baculoviral IAP repeat containing 2)
- CFLAR (CASP8 and FADD like apoptosis regulator)

Set: Waldenstrom Macroglobulinemia
A malignant monoclonal gammopathy characterized by a high level of an IgM monoclonal protein. (Human Phenotype Ontology, HP_0005508)
Link: http://ctdbase.org/detail.go?type=disease&acc=MESH:D008258
